mmu-miR-93-3p
Mus musculus, RegNetwork

Targets (25):
Prpf8, Ank3, Stxbp6, Prr9, Kif15, Brsk1, Ppp3ca, Parp10, Srr, Nrbp1, Hif1a, Snca, Ca7, Zcchc2, Ncoa1, Nsd2, Rlf, Atp2a2, Mtus2, Mrpl58, Ociad1, Gtf2i, Tmem151b, Erc1, Pcbp4
